cellular pigment accumulation
Homo sapiens, miEAA, miRPathDB GO Biological process mature

microRNAs (2):
- hsa-miR-124-3p
- hsa-miR-218-5p
